# MRL-650

Organism: Homo sapiens
Source: Probes & Drugs

Targets (14):
- MAPK14 (mitogen-activated protein kinase 14): biochemical pActivity 5.43
- CNR2 (cannabinoid receptor 2): biochemical pActivity 5.33
- EGFR (epidermal growth factor receptor): biochemical pActivity 5.49
- TMEM97 (transmembrane protein 97): biochemical pActivity 6.22
- GABRA1 (gamma-aminobutyric acid type A receptor subunit alpha1): biochemical pActivity 7.09
- ALOX5 (arachidonate 5-lipoxygenase): biochemical pActivity 5.87
- MAPK3 (mitogen-activated protein kinase 3): biochemical pActivity 5.07
- OPRL1 (opioid related nociceptin receptor 1): biochemical pActivity 5.0
- CNR1 (cannabinoid receptor 1): inverse agonist; biochemical pActivity 8.12; cellular pActivity 8.31
- SIGMAR1 (sigma receptor chaperone 1): biochemical pActivity 5.94
- SLC6A3 (solute carrier family 6 member 3): biochemical pActivity 6.1
- ADORA3 (adenosine A3 receptor): biochemical pActivity 6.11
- SLC18A2 (solute carrier family 18 member A2): biochemical pActivity 6.19
- ADRA2C (adrenoceptor alpha 2C): biochemical pActivity 5.95
